Pathway: BIOCARTA_CYTOKINE_PATHWAY
Species: Homo sapiens
Database: MSigDB C2, Enrichment Map gene sets

Genes (18):
IL9, IFNG, IL17A, IL15, IL4, IL5, IFNB1, IFNA1, TXLNA, IL13, IL6, IL10, CXCL8, IL3, IL1A, IL18, IL2, TNF
